Organism: Rattus norvegicus
Source: Gene Ontology annotations
Aspect: biological process
Further genes annotated only to more specific terms: 1692
Evidence codes: ISO sequence orthology

Genes annotated directly (2):
- Nmd3 (NMD3 ribosome export adaptor): involved in, ISO
- Il1b (interleukin 1 beta): involved in, ISO

GO term: positive regulation of RNA biosynthetic process
Any process that activates or increases the frequency, rate or extent of RNA biosynthetic process.
Identifier: GO:1902680
Synonyms: positive regulation of RNA anabolism; positive regulation of RNA biosynthesis; positive regulation of RNA formation; positive regulation of RNA synthesis; up regulation of RNA anabolism; up regulation of RNA biosynthesis
Parent terms: is a positive regulation of macromolecule biosynthetic process; is a positive regulation of RNA metabolic process; is a regulation of RNA biosynthetic process
Regulates: positively regulates RNA biosynthetic process
Child terms with annotated genes: positive regulation of single stranded viral RNA replication via double stranded DNA intermediate (2); positive regulation of DNA-templated transcription (1692)
